Organism: Caenorhabditis elegans
Source: WormEnrichr library RNAi Phenotypes WormBase 2018
Set type: genes associated with a phenotype

Genes (10):
cuti-1, F29B9.5, hog-1, nhr-23, nhr-25, ptr-17, qua-1, ubc-9, wrt-4, Y49E10.4

Set: branched adult alae WBPhenotype:0000079
